Organism: Mus musculus
Source: DoRothEA, low-confidence levels D and E
Confidence scale: A (highest, curated) to E (lowest, predicted from motifs or co-expression)

Confidence E, positive mode of regulation (220):
2510002D24Rik, 4933405L10Rik, 4933427D14Rik, Aamdc, Acbd4, Add1, Aip, Akt3, Alkbh1, Ampd3, Amz2, Anapc16, Anks3, Apbb1, Arhgap10, Arhgef17, Arhgef25, Arl3, Arl6ip4, Bivm, Brd3os, Cacnb1, Caml, Cbx7, Ccnb1ip1,
Cdadc1, Cdipt, Cdk9, Cdkn1b, Cep68, Cers5, Cfap36, Cln5, Clpb, Commd6, Copg1, Cramp1, Crtap, Crtc3, Cry2, Cryzl1, Csnk1e, Ctsb, Ctsf, Czib, Dcp1b, Dhcr7, Dipk1b, Dnajc18, Dph7,
Dtx3, Efemp2, Efhd1, Eid2b, Eif3f, Eif3g, Eif3h, Eif3l, Eif4enif1, Emd, Enkd1, Eno2, Epc1, Ercc5, Evc2, Ezh1, Fbxo31, Fbxw4, Fcgr2b, Fcgr3, Fkbp8, Flt3l, Fmc1, Fxyd1, Gon4l,
Gprasp1, Grik5, Gtf2ird2, H2aj, H2az2, Habp4, Hand2, Helq, Hid1, Hrc, Il11ra1, Il11ra2, Ilkap, Ing1, Inpp5a, Iscu, Kank2, Kat8, Klhdc1, Lama5, Lamb2, Lgi4, Lims2, Lrch1, Lrch2,
Maf1, Magi2, Maml1, Map3k3, Map7d3, Mast2, Mecp2, Mill1, Mill2, Mob2, Mrps21, Mutyh, Naca, Nacad, Negr1, Nek9, Nenf, Nfatc4, Ngdn, Npr2, Nr2f2, Nt5c3b, Numbl, P4hb, Parl,
Parp6, Pcbp4, Pcnp, Pde1a, Pfdn5, Phf1, Phf2, Piwil4, Pkd2, Plcg1, Pou6f1, Ppif, Ppp1r3f, Prkra, Prpf3, Prrt1, Rab11fip3, Radil, Rbm47, Rgs11, Rnf180, Rnf5, Rpl14, Rpl19, Rpl22,
Rpl29, Rpl37, Rpl4, Rps25, Rps27rt, Rragb, Rras, Sarnp, Scamp2, Scmh1, Sgf29, Slc25a38, Snrpn, Sobp, Sorbs3, Spata6, Spry2, Ssbp2, St6galnac6, Stmn4, Taf3, Tars3, Tcea2, Tceal1, Terf2ip,
Thap7, Thoc1, Thyn1, Timm9, Tmem240, Tmem50b, Tmem8b, Tmod2, Tnfsf12, Tns2, Tomm7, Trpc1, Trpv4, Tsc22d1, Tspyl2, Ttf1, Tubg2, Tulp3, Uimc1, Usp13, Uvrag, Vamp2, Vdac1, Vps72, Wnt6,
Xpa, Zbtb4, Zc3h10, Zcwpw1, Zfand1, Zfp2, Zfp251, Zfp28, Zfp358, Zfp438, Zfp637, Zfp647, Zfp7, Zfp763, Zfp9, Zkscan14, Zkscan17, Zrsr2-ps1, Zscan18, Zscan21

Transcription factor: Zfp820 (zinc finger protein 820)
